LCORL (ligand dependent nuclear receptor corepressor like)
Homo sapiens, ChEA3 tissue library, other lower GI

Content: genes co-expressed with the factor in samples of this tissue

Co-expressed genes (300):
LCOR, ACVR2A, DMXL2, VPS13A, MBNL3, ARHGAP42, PARP8, AP5M1, RMDN2, STXBP5, SLC2A13, CCSER1, ZNF417, NRIP1, PLCL2, ZNF91, EPB41L5, DYRK2, DMXL1, ARAP2, DENND1B, COL19A1, NAB1, PRELID2, INO80D,
ARL5A, FAM135A, HYCC2, RGPD8, PANK3, GPATCH2L, STXBP4, EFL1, UHRF2, ASXL3, CYLD, CSNK1A1, SACK1B, SNRK, CREB1, DENND4C, MPP7, MORC3, FAM184A, GLCE, DPYD, ZNF124, TTBK2, PLCXD2, DOP1A,
PTPRK, PGGT1B, RBM12B, PEX1, SOX6, ARHGAP5, RIC1, PPP6R3, TIAM2, ATP11B, ZNF587B, CYRIB, TULP4, ATAD2B, ZNF28, LIN7C, WDR7, APC, RICTOR, SNX13, OTULIN, PAXBP1, ZDHHC4P1, GALNT7, MIER3,
LMBRD2, TRPM7, SLC35A3, BRWD3, STX7, ZDHHC21, LRIG2, STARD4, RBM15, UBE3A, OPA1, CH17-472G23.4, ATE1, RGPD6, ERBIN, FOXN2, USP6NL, ATP7A, RLF, SKIL, RP11-1023L17.1, MCTP2, BACH1, TRAPPC8, ARHGAP12,
TMF1, ZNF808, ZNF805, HYCC1, PHF20L1, NT5DC1, TBL1XR1, SHLD2, IRAG2, HEATR5A, PKN2, ZNF845, N4BP2, B3GALT2, SLC9A9, ARL5B, SMCHD1, CSNK1G3, GPR63, RASGRP1, ZNF12, UBR2, ZNF484, RP11-225N10.3, DNAJB14,
ZNF322, BCLAF3, PRKG1, PTPN22, PGAP1, ZDHHC20, PDE4D, SLC35F5, C1GALT1, FAR2, MKLN1, SOS2, SYNJ2BP, CXXC4, GNB4, PTPN2P1, SPAST, CCSAP, ZNF141, CXADR, ACAP2, CAND1, ZBTB44, ZZZ3, EEIG2,
ITFG1, IPMK, RABGAP1L, GPRIN3, ZNF564, SLC25A24, RHOT1, SGMS1, AC092881.1, NDUFS1, RP11-575G13.2, NHLRC2, JMJD1C, USP38, SGMS2, DPY19L4, RAB27B, ANO5, NPM1P37, ZNF256, OXNAD1, ZNF518A, ATL2, FBXW11, ZNF644,
AGFG1, CNOT6L, TATDN1P1, LNPEP, ROCK1, CHL1, MED13, PDE4DIP, DCUN1D1, BRWD1, TMEM182, RAP2C, ZNF608, CPEB3, CAMK2D, CDK17, CD2AP, NEK7, MARCHF1, FMO6P, OBI1, MOB1A, USP33, BCL11B, ZNF780B,
STX6, GCC2, AHR, MCM9, PCGF5, RALGPS2, GCSAM, ZNF189, JAK2, VCPIP1, SELENOI, TBC1D12, RP5-1021I20.4, XKR9, ERAP1, C3orf38, PUS7L, LRRC8B, AGGF1, MAGI3, ARID2, GNAI3, GLS, HEATR5B, EIF2AK3,
ESRRG, LIFR, GAB1, PLA2R1, DLG1, DENND5B, ZNF267, BLTP1, ARHGAP11B, ZNF148, KITLG, ARFGEF1, WASHC4, PELI2, SEC24A, STRN, B4GALT6, SMURF2, FBXL4, IL7, KLHL8, ZNF518B, TUBGCP3, NR3C1, UBR1,
EIF4A2, PALS1, EML4, HHIP, EML6, SMAD2, NT5C3A, GOLGA4, CDK8, FAM149B1, DYRK1A, CCND2, MALRD1, SCN3A, USP15, CEP350, CEP192, ARIH1, ZNF33B, WDR89, CHD1, LY75-CD302, SCYL2, STAG2, RELCH,
LRRC7, ABHD13, PHF3, EIF2S3, PPM1A, BLTP3B, RNF2, KLHL15, RAVER2, UBR3, PIWIL4, ARK2N, GDAP2, PUS10, RP11-820K3.4, RB1CC1, MAP3K1, CCDC88A, ATP2B1, STAG1, FEM1B, RP11-536C10.3, KDM7A, ATF7IP, AQR
